Organism: Gallus gallus
Source: Gene Ontology annotations
Aspect: biological process
Evidence codes: IEA electronic annotation

Genes annotated directly (1):
- PHOX2B (paired like homeobox 2b): involved in, IEA

GO term: retrotrapezoid nucleus neuron differentiation
The process in which a relatively unspecialized cell acquires specialized features of a neuron whose cell body resides in the retrotrapezoid nucleus.
Identifier: GO:0061452
Parent terms: is a central nervous system neuron differentiation; part of retrotrapezoid nucleus development
